Set: Dysplasia epiphysealis hemimelica
Species: Homo sapiens
Database: Enrichr library Rare Diseases AutoRIF ARCHS4 Predictions
Set type: genes associated with a disease
Resource: https://amp.pharm.mssm.edu/geneshot/

Genes (200):
ABL1, ACTN1, ACTN4, ADAM15, ADAM9, AJUBA, AKT1, AMOTL1, ANKRD52, APP, ARSI, ATRN, BCAR1, BCAR3, BLTP2, BMP1, BNC1, CALR, CALU, CANT1, CAPN1, CAPN2, CAVIN1, CCN1, CCND1,
CD151, CDC42BPB, CDC42EP1, CDH3, CHPF, CHPF2, CHST3, CKAP4, CLCA2, CLIC4, CNOT12, COL12A1, COL16A1, COL17A1, CPA4, CRIM1, CRTAP, CTNNA1, CTNND1, DAG1, DCBLD1, EFEMP2, EHD2, EIF4G1, EMC1,
EPHA2, ERF, EVC, EXT2, FBLIM1, FERMT1, FGFBP1, FGFRL1, FKBP10, FKBP9, FLNA, FLNB, FN1, FRMD6, FSCN1, FSTL1, FZD6, GALNT2, GANAB, GAS6, GCN1, GIPC1, GJB3, GJB5, GNG12,
GPC1, GPR107, GPR87, GTF3C1, HDLBP, HTRA1, HYOU1, IGFL3, INHBB, IRF6, IRS1, ITGA2, ITGA3, ITGA6, ITGB1, ITGB5, ITGB6, ITPR3, JUP, KDELR2, KIRREL1, KRT17, KRT5, KRT75, LAMA3,
LAMB1, LAMB2, LAMB3, LAMC1, LAMC2, LASP1, LIMA1, LMNA, LMNB2, LOXL2, LRP5, LRRC59, MARVELD1, MGAT4B, MICALL1, MLEC, MMP10, MMP14, MOGS, MRC2, MYH9, MYO1B, MYO1C, MYOF, NACC1,
NDST1, NECTIN1, NFE2L1, NIBAN2, NOMO1, NT5E, OSMR, P4HB, PARVA, PCDHGB5, PDIA3, PDIA4, PKM, PKP3, PLCB3, PLOD1, PLOD2, PLXNA1, PLXNB2, PNLIPRP3, POFUT1, PPP1R14B, PRRC2A, PSMD2, PTGFRN,
PTK7, PTPRF, PTPRK, PVR, PXDN, RAB11FIP5, RAD23B, RHBDF1, RHOC, RRBP1, S100A16, SDC1, SDF4, SEC61A1, SEMA3F, SEPTIN10, SERINC2, SERPINB5, SERPINH1, SFN, SH2D5, SH3BP4, SHC1, SLC12A4, SLC39A7,
SLC4A2, SLC7A1, SMTN, SNX33, SURF4, SYDE1, TEAD1, TINAGL1, TMED9, TMEM132A, TMEM63B, TNFRSF12A, TPM4, TRAM2, TUBB6, UBE3C, VASN, VCL, VCP, VEGFC, WDR1, YAP1, YKT6, ZC3H7B, ZDHHC5
